GO term: dehydroascorbic acid transport
Species: Homo sapiens
Database: Gene Ontology annotations
Description: The directed movement of dehydroascorbate into, out of or within a cell, or between cells, by means of some agent such as a transporter or pore. Dehydroascorbate, 5-(1,2-dihydroxyethyl)furan-2,3,4(5H)-trione, is an oxidized form of vitamin C.
Identifier: GO:0070837
Synonyms: dehydroascorbate transport
Parent terms: is a vitamin transport
Aspect: biological process
Evidence codes: IBA biological aspect of ancestor; IDA direct assay; IEA electronic annotation; IMP mutant phenotype; ISS sequence or structural similarity

Genes annotated directly (7):
- SLC2A8 (solute carrier family 2 member 8): involved in, ISS; IEA
- SLC23A1 (solute carrier family 23 member 1): involved in, IMP PMID:18247577
- SLC2A6 (solute carrier family 2 member 6): involved in, ISS
- SLC2A1 (solute carrier family 2 member 1): involved in, IBA; IEA
- SLC2A10 (solute carrier family 2 member 10): involved in, IDA (has target start location external side of plasma membrane; has target end location cytoplasmic side of plasma membrane) PMID:27153185
- SLC2A2 (solute carrier family 2 member 2): involved in, IDA PMID:23396969; IBA; IEA
- SLC2A14 (solute carrier family 2 member 14): involved in, IDA PMID:28971850; IBA

Genes annotated directly: involved in, IBA (6):
- SLC2A11 (solute carrier family 2 member 11)
- SLC2A9 (solute carrier family 2 member 9)
- SLC2A5 (solute carrier family 2 member 5)
- SLC2A3 (solute carrier family 2 member 3)
- SLC2A4 (solute carrier family 2 member 4)
- SLC2A7 (solute carrier family 2 member 7)
